Organism: Gallus gallus
Source: miEAA, miRBase Seed family mature

microRNAs (1):
gga-miR-137-3p

microRNA set: AUUGCUU
